# MTERF2 (mitochondrial transcription termination factor 2)

Organism: Homo sapiens
Source: ChEA3 tissue library, skin
Content: genes co-expressed with the factor in samples of this tissue

Co-expressed genes (300):
RP1-172N19.3, RP11-442P12.2, CBR4, PPP1CB, RP4-620E11.4, STXBP3, RPL7P4, NDUFA5, TRA2A, HNRNPH1, CYP1D1P, ZAR1, H3-3B, ZRANB2, NAPEPLD, TCEANC, FBXO3, ARGLU1, SRGAP2C, NACA4P, COPS5, CTD-2290C23.1, CNTD1, GIPC2, ZNF273,
CTBS, SPAG16, TMEM126B, EIF4E, ZNF345, ZFP14, C1orf56, ZBTB26, CTD-2287O16.1, ACOT13, DYNLT2, CHORDC1, FAM204A, UBE2B, PCMTD1, PHYHIPL, TMBIM4, CCDC152, TBL1XR1, RP4-635E18.9, IKZF5, RUFY2, CLK1, COA5, LNPK,
PRIMPOL, STAR, MAT2B, CLK4, ZBTB43, TTC32, PGA5, GLDN, TMEM128, PDCD4, CH507-9B2.9, MTHFD2L, RP11-11A5.1, MBIP, MRFAP1L1, RFFL, GATM, MAP4K5, NACA3P, MYLK4, ID4, USP6, IER3IP1, ZC2HC1A, TOB1,
PRRC1, RPL23, SUMO2, TRIT1, POLI, HMGN5, RAB33B, PPP6C, PRDX1P1, RNPC3, SMIM14, N4BP2L1, C11orf71, SSPN, LEPR, RP11-504P24.3, TFAP2C, ZNG1F, ARID4B, PANK1, NFYB, HOXA3, ZNF529, TSNAX, TM2D3,
CACNB2, TRAPPC6B, MEAF6, CLDN8, GLCCI1, REEP1, KMT2E, ARHGAP12, FBXW7, CA13, CDC37L1, CNOT7, COX20, HMGN3, RAB21, ZFAND6, RPL36AP43, C1orf52, EPM2AIP1, GNAI1, N4BP2L2, CSNK1A1, SIAH1, TFAP2A, R3HDM2,
LRIG2, ANKRD46, CAPZA2, VPS36, RWDD3, LRRC1, LAMTOR3, GABARAPL2, SMNDC1, GTPBP10, PCDHB16, TRIM52, MMP27, NPY1R, PPP4R3A, OR7E28P, BORCS7, RAB1A, EEF1AKMT2, AC006042.8, GTF2IP1, LINS1, RIOX2, RP11-569G9.7, RCOR3,
FSCN3, BTC, TMPRSS11GP, ZNF706, PLAGL1, PPP1R2, MAF, WEE1, GNAI3, LUC7L3, LRIT2, TMEM168, PCF11, TMEM9B, RP11-35D5.4, YTHDF2, PSG2, NDUFC2, ARF6, PCDHGA8, NEIL2, MPIG6B, MOB1B, SRP9, HNRNPA1P14,
C2orf69, THAP5, MTND5P26, WIF1, ETFBKMT, SEPTIN7, OTUD1, GOLGA6L4, TMEM100, ZNF548, AADACL2, LSM8, GRSF1, POU6F1, SUMO1, ATP6V1A, ANKRD42, CD164, CARNMT1, TNFRSF19, EVI5, ZBED5, ZPR1, AL928654.7, RAB40B,
CLDN16, CCN6, PTEN, NAP1L2, ANGPTL5, HIPK1, VAPA, PAQR3, CDX4, SRSF2, HACE1, PGGT1B, APPBP2, ZNF677, FSD2, RP11-468E2.2, L3MBTL4, WDSUB1, GAL3ST4, CARF, SLC35A3, MBNL2, CPEB3, USP32P1, ENDOU,
CARD8, LRRC75A, PNISR, ALG13, TMEM14A, CNTNAP3B, GABPB2, RPL9P25, TMEM144, RAB14, PCMTD2, JKAMP, CAPZA3, INSYN2A, WHAMM, ASF1A, RBPJP6, ZDHHC17, FDXACB1, CD1A, UBE2V2P2, NFIA, MANSC1, CLIP4, METTL14,
CENPP, TRIM13, MMD, USP32P2, STEAP2, NPTN, CLEC2A, WTAP, RPL12P38, CEP44, SHLD2P1, PRPF39, CHMP5, DDHD2, RPS4XP2, RP1-278E11.3, ABRAXAS1, CLINT1, BRD3OS, KRR1, CDC42SE2, PSMD5, KLRF2, CD9, GLTP,
ZNF302, CEP43, NKAPD1, THUMPD2, SPDYA, TRAPPC2, HDIP1, PARD6B, DZANK1, CMTR2, HYCC2, KRABD2, ITM2A, RAB18, BCL11B, ZNF431, DNAJC19, YPEL2, TMEM106B, RP11-801G16.2, CYP21A2, AXIN2, VBP1, PER2, RETREG1
